Organism: Caenorhabditis elegans
Source: WormEnrichr library GO Biological Process GeneRIF Predicted zscore
Set type: genes predicted for the term from their co-expression with genes already linked to it

Genes (200):
aakg-1, acs-17, acy-3, adm-2, akap-1, ark-1, atf-7, atgp-1, azin-1, bam-2, C18B12.4, C33E10.4, C34B4.2, C34F6.10, C36E8.4, C44H9.5, camt-1, catp-1, CC8.2, ccch-1, cebp-1, ced-1, cest-26, clp-4, cpt-1,
crim-1, csnk-1, cyld-1, cyp-13A5, daf-19, daf-2, daf-4, daf-5, dep-1, dip-2, dlk-1, drh-2, efk-1, egl-19, egl-30, egl-4, egl-44, egl-8, emb-8, ephx-1, ets-4, exc-5, exc-7, exp-1, F07C6.4,
F09F7.5, F26F12.3, F28C1.3, F31F7.1, F32B5.6, F41C3.2, F46G10.2, F58D5.5, fbxl-1, fln-2, fnip-2, frm-10, frm-7, gfrl-1, gid-2, gldi-3, gon-2, grk-1, hda-4, hif-1, hipr-1, hlh-30, ifbp-1, ikb-1, ikke-1,
inx-10, ipla-2, jph-1, K02A6.3, K09F6.9, kin-29, kpc-1, let-23, let-526, let-756, lfe-2, lin-14, lin-59, lit-1, lpin-1, lst-6, M02E1.1, magi-1, mak-1, mdl-1, mdt-15, mef-2, mig-38, miz-1, mlk-1,
mml-1, mnk-1, mth-2, ncl-1, ncr-1, ndnf-1, nhl-2, nhr-105, nhr-14, nhr-19, nhr-3, nhr-45, nhr-5, nhr-88, nhx-4, nurf-1, nxf-1, oga-1, pac-1, par-1, pde-2, pde-4, pde-6, pef-1, phkb-1,
pitr-1, pkc-1, pkg-2, plc-1, plx-1, prk-1, ptp-1, ptp-3, R04E5.8, R06C1.6, R11F4.1, rbc-1, ret-1, rgs-4, rhgf-3, rpm-1, saeg-1, scpl-1, sea-2, sem-4, shn-1, sma-10, sma-9, smp-1, soc-2,
spsb-1, spv-1, sup-37, syx-2, T04C9.1, T05C3.2, T13H5.1, T23F2.2, T27F6.8, T28B11.1, tax-6, tbc-14, tent-5, toe-4, tol-1, tpa-1, tps-1, trpp-8, tub-2, unc-103, unc-116, unc-13, unc-14, unc-16, unc-23,
unc-26, unc-49, unc-53, unc-73, unc-82, unc-83, unc-94, unk-1, vab-1, vhp-1, W06H8.6, wdr-23, Y43F8C.3, Y54G2A.11, Y54G2A.26, Y57G11C.18, Y71G10AR.4, ZC239.6, ZC443.3, zfh-2, zfp-1, ZK470.2, zoo-1, ztf-17, ztf-22

Gene list: negative regulation of MAP kinase activity (GO:0043407)
